Disease: Mahvash disease
Species: Rattus norvegicus
Database: Rat Genome Database disease ontology annotations
Description: An endocrine pancreas disease characterized by pancreatic alpha cell hyperplasia, pancreatic neuroendocrine tumors and increased serum glucagon levels that has material basis in homozygous or compound heterozygous inactivating mutation of the GCGR gene on chromosome 17q25.3.
Identifier: DOID:0112306
Synonyms: alpha-cell hyperplasia with glucagonemia; GCGR-RELATED CONDITION; GCGR-related hyperglucagonemia; MVAH; nesidioblastosis, alpha cell hyperplasia, microglucagonoma, and nonfunctioning islet cell tumor
Parent terms: is a autosomal recessive disease; is a endocrine pancreas disease
Evidence codes: ISO sequence orthology; ISS sequence or structural similarity

Genes annotated directly (1):
- Gcgr (glucagon receptor): ISO from OMIM; ISO from ClinVar PMID:25741868; ISS from MouseDO
